Organism: Gallus gallus
Source: Gene Ontology annotations
Aspect: molecular function
Evidence codes: IDA direct assay; IEA electronic annotation; ISS sequence or structural similarity

Genes annotated directly (5):
- ACE (angiotensin I converting enzyme): enables, ISS
- NPR3 (natriuretic peptide receptor 3): enables, IEA
- NQO2 (NAD(P)H quinone dehydrogenase 2): enables, IEA
- OPN1LW (opsin 1 (cone pigments), long-wave-sensitive (color blindness, protan)): enables, IDA PMID:6295811
- WNK4 (WNK lysine deficient protein kinase 4): enables, IEA

GO term: chloride ion binding
Binding to a chloride ion (Cl-).
Identifier: GO:0031404
Synonyms: chloride binding; Cl- ion binding
Parent terms: is a anion binding
